Organism: Saccharomyces cerevisiae S288C
Source: Saccharomyces Genome Database phenotype annotations (part 2 of 2)

Genes whose perturbation gives this phenotype, continued:
- MRPL51: null, systematic mutation set, slight to moderate growth inhibition relative to wt PMID:38419072
- VMA10: null, systematic mutation set, slight to moderate growth inhibition relative to wt PMID:38419072
- IML2: null, systematic mutation set, slight to moderate growth inhibition relative to wt PMID:38419072
- ELP3: null, systematic mutation set, slight to moderate growth inhibition relative to wt PMID:38419072
- YVH1: null, systematic mutation set, slight to moderate growth inhibition relative to wt PMID:38419072
- BUD32: null, systematic mutation set, no growth observed relative to wt PMID:38419072
- SLX5: null, systematic mutation set, slight to moderate growth inhibition relative to wt PMID:38419072
- MRP7 (mitochondrial 54S ribosomal protein bL27m MRP7): null, systematic mutation set, slight to moderate growth inhibition relative to wt PMID:38419072
- TPM1: null, systematic mutation set, slight to moderate growth inhibition relative to wt PMID:38419072
- RSM18: null, systematic mutation set, slight to moderate growth inhibition relative to wt PMID:38419072
- AMD1 (AMP deaminase): null, systematic mutation set, slight to moderate growth inhibition relative to wt PMID:38419072
- DRS2: null, systematic mutation set, slight to moderate growth inhibition relative to wt PMID:38419072
- APQ13: null, systematic mutation set, slight to moderate growth inhibition relative to wt PMID:38419072
- ELP2: null, systematic mutation set, slight to moderate growth inhibition relative to wt PMID:38419072
- VPS4: null, systematic mutation set, no growth observed relative to wt PMID:38419072
- PDX3: null, systematic mutation set, slight to moderate growth inhibition relative to wt PMID:38419072
- CEM1: null, systematic mutation set, slight to moderate growth inhibition relative to wt PMID:38419072
- SSZ1: null, systematic mutation set, slight to moderate growth inhibition relative to wt PMID:38419072
- CKB1: null, systematic mutation set, slight to moderate growth inhibition relative to wt PMID:38419072
- RPE1: null, systematic mutation set, slight to moderate growth inhibition relative to wt PMID:38419072
- XRS2: null, systematic mutation set, slight to moderate growth inhibition relative to wt PMID:38419072
- DOT5: null, systematic mutation set, slight to moderate growth inhibition relative to wt PMID:38419072
- MTF1: null, systematic mutation set, slight to moderate growth inhibition relative to wt PMID:38419072
- VPS61: null, systematic mutation set, slight to moderate growth inhibition relative to wt PMID:38419072
- MRPL23: null, systematic mutation set, slight to moderate growth inhibition relative to wt PMID:38419072
- TRP1: null, systematic mutation set, slight to moderate growth inhibition relative to wt PMID:38419072
- MRPL10: null, systematic mutation set, slight to moderate growth inhibition relative to wt PMID:38419072
- MNN10: null, systematic mutation set, no growth observed relative to wt PMID:38419072
- MOG1: null, systematic mutation set, no growth observed relative to wt PMID:38419072
- YNL134C: null, systematic mutation set, slight to moderate growth inhibition relative to wt PMID:38419072
- LYS20: null, systematic mutation set, slight to moderate growth inhibition relative to wt PMID:38419072
- RPB9: null, systematic mutation set, no growth observed relative to wt PMID:38419072
- HTZ1 (histone H2AZ): null, systematic mutation set, no growth observed relative to wt PMID:38419072
- YGR219W: null, systematic mutation set, slight to moderate growth inhibition relative to wt PMID:38419072
- NRP1: null, systematic mutation set, slight to moderate growth inhibition relative to wt PMID:38419072
- RAV2 (Rav2p): null, systematic mutation set, slight to moderate growth inhibition relative to wt PMID:38419072
- ERV14: null, systematic mutation set, no growth observed relative to wt PMID:38419072
- VPS36: null, systematic mutation set, slight to moderate growth inhibition relative to wt PMID:38419072
- YLR366W: null, systematic mutation set, slight to moderate growth inhibition relative to wt PMID:38419072
- ARP8: null, systematic mutation set, slight to moderate growth inhibition relative to wt PMID:38419072
- UBA4: null, systematic mutation set, slight to moderate growth inhibition relative to wt PMID:38419072
- TOM1: null, systematic mutation set, no growth observed relative to wt PMID:38419072
- LOA1: null, systematic mutation set, slight to moderate growth inhibition relative to wt PMID:38419072
- ISA1: null, systematic mutation set, slight to moderate growth inhibition relative to wt PMID:38419072
- RPS11A: null, systematic mutation set, slight to moderate growth inhibition relative to wt PMID:38419072
- IRC3 (double-stranded DNA-dependent ATPase): null, systematic mutation set, slight to moderate growth inhibition relative to wt PMID:38419072
- EMI1: null, systematic mutation set, slight to moderate growth inhibition relative to wt PMID:38419072
- YDR008C: null, systematic mutation set, slight to moderate growth inhibition relative to wt PMID:38419072
- YGL188C-A (uncharacterized protein): null, systematic mutation set, slight to moderate growth inhibition relative to wt PMID:38419072
- BUR2: null, systematic mutation set, slight to moderate growth inhibition relative to wt PMID:38419072
- YJL120W: null, systematic mutation set, slight to moderate growth inhibition relative to wt PMID:38419072
- RPL27B: null, systematic mutation set, slight to moderate growth inhibition relative to wt PMID:38419072
- IES6: null, systematic mutation set, no growth observed relative to wt PMID:38419072
- VMA2: null, systematic mutation set, slight to moderate growth inhibition relative to wt PMID:38419072
- ERG4: null, systematic mutation set, no growth observed relative to wt PMID:38419072
- YNL198C: null, systematic mutation set, slight to moderate growth inhibition relative to wt PMID:38419072
- MTG1: null, systematic mutation set, slight to moderate growth inhibition relative to wt PMID:38419072
- OXA1 (membrane insertase OXA1): null, systematic mutation set, slight to moderate growth inhibition relative to wt PMID:38419072
- ADE8: null, systematic mutation set, slight to moderate growth inhibition relative to wt PMID:38419072
- PRP18: null, systematic mutation set, no growth observed relative to wt PMID:38419072
- POL32: null, systematic mutation set, slight to moderate growth inhibition relative to wt PMID:38419072
- TUF1: null, systematic mutation set, slight to moderate growth inhibition relative to wt PMID:38419072
- RIB4: null, systematic mutation set, no growth observed relative to wt PMID:38419072
- VMA9: null, systematic mutation set, slight to moderate growth inhibition relative to wt PMID:38419072
- TPD3: null, systematic mutation set, slight to moderate growth inhibition relative to wt PMID:38419072
- GON7: null, systematic mutation set, no growth observed relative to wt PMID:38419072
- RPL1B: null, systematic mutation set, no growth observed relative to wt PMID:38419072
- FES1: null, systematic mutation set, slight to moderate growth inhibition relative to wt PMID:38419072
- RPB4: null, systematic mutation set, no growth observed relative to wt PMID:38419072
- BUD30: null, systematic mutation set, no growth observed relative to wt PMID:38419072
- ISA2: null, systematic mutation set, slight to moderate growth inhibition relative to wt PMID:38419072
- RRG1: null, systematic mutation set, slight to moderate growth inhibition relative to wt PMID:38419072
- ATP23: null, systematic mutation set, slight to moderate growth inhibition relative to wt PMID:38419072
- OCT1: null, systematic mutation set, slight to moderate growth inhibition relative to wt PMID:38419072
- SPT7: null, systematic mutation set, no growth observed relative to wt PMID:38419072
- SWA2: null, systematic mutation set, slight to moderate growth inhibition relative to wt PMID:38419072
- RIM21: null, systematic mutation set, slight to moderate growth inhibition relative to wt PMID:38419072
- RSM24: null, systematic mutation set, slight to moderate growth inhibition relative to wt PMID:38419072
- MED2: null, systematic mutation set, no growth observed relative to wt PMID:38419072
- GAS1: null, systematic mutation set, slight to moderate growth inhibition relative to wt PMID:38419072
- APL1: null, systematic mutation set, slight to moderate growth inhibition relative to wt PMID:38419072
- RSM23: null, systematic mutation set, slight to moderate growth inhibition relative to wt PMID:38419072
- UBX2 (Ubx2p): null, systematic mutation set, slight to moderate growth inhibition relative to wt PMID:38419072
- MAP1: null, systematic mutation set, slight to moderate growth inhibition relative to wt PMID:38419072
- VMA7: null, systematic mutation set, slight to moderate growth inhibition relative to wt PMID:38419072
- CSG2: null, systematic mutation set, slight to moderate growth inhibition relative to wt PMID:38419072
- VPS24: null, systematic mutation set, slight to moderate growth inhibition relative to wt PMID:38419072
- CTS1: null, systematic mutation set, slight to moderate growth inhibition relative to wt PMID:38419072
- DHH1: null, systematic mutation set, slight to moderate growth inhibition relative to wt PMID:38419072
- RPL39 (60S ribosomal protein eL39 RPL39): null, systematic mutation set, slight to moderate growth inhibition relative to wt PMID:38419072
- PEX32: null, systematic mutation set, slight to moderate growth inhibition relative to wt PMID:38419072
- IRS4: null, systematic mutation set, slight to moderate growth inhibition relative to wt PMID:38419072
- SWS2: null, systematic mutation set, slight to moderate growth inhibition relative to wt PMID:38419072
- TFB5: null, systematic mutation set, slight to moderate growth inhibition relative to wt PMID:38419072
- MRPL9: null, systematic mutation set, slight to moderate growth inhibition relative to wt PMID:38419072
- EFG1: null, systematic mutation set, no growth observed relative to wt PMID:38419072
- ARG82: null, systematic mutation set, slight to moderate growth inhibition relative to wt PMID:38419072
- RNR4: null, systematic mutation set, slight to moderate growth inhibition relative to wt PMID:38419072
- ARP5: null, systematic mutation set, slight to moderate growth inhibition relative to wt PMID:38419072
- YML009W-B: null, systematic mutation set, slight to moderate growth inhibition relative to wt PMID:38419072
- AFG3: null, systematic mutation set, slight to moderate growth inhibition relative to wt PMID:38419072
- MRPS12: null, systematic mutation set, slight to moderate growth inhibition relative to wt PMID:38419072
- RPL13B: null, systematic mutation set, slight to moderate growth inhibition relative to wt PMID:38419072
- UME6: null, systematic mutation set, slight to moderate growth inhibition relative to wt PMID:38419072
- VPS1: null, systematic mutation set, slight to moderate growth inhibition relative to wt PMID:38419072
- TDA11: null, systematic mutation set, slight to moderate growth inhibition relative to wt PMID:38419072
- BUD19: null, systematic mutation set, slight to moderate growth inhibition relative to wt PMID:38419072
- GPH1: null, systematic mutation set, slight to moderate growth inhibition relative to wt PMID:38419072
- MCT1: null, systematic mutation set, slight to moderate growth inhibition relative to wt PMID:38419072
- PAL1 (Pal1p): null, systematic mutation set, slight to moderate growth inhibition relative to wt PMID:38419072
- MRPL49: null, systematic mutation set, slight to moderate growth inhibition relative to wt PMID:38419072
- COG5: null, systematic mutation set, slight to moderate growth inhibition relative to wt PMID:38419072
- LEA1: null, systematic mutation set, slight to moderate growth inhibition relative to wt PMID:38419072
- SRB8: null, systematic mutation set, slight to moderate growth inhibition relative to wt PMID:38419072
- MSK1: null, systematic mutation set, slight to moderate growth inhibition relative to wt PMID:38419072
- PRS3: null, systematic mutation set, slight to moderate growth inhibition relative to wt PMID:38419072
- POR1 (porin POR1): null, systematic mutation set, slight to moderate growth inhibition relative to wt PMID:38419072
- RRF1: null, systematic mutation set, slight to moderate growth inhibition relative to wt PMID:38419072
- COX23 (Cox23p): null, systematic mutation set, slight to moderate growth inhibition relative to wt PMID:38419072
- GET1: null, systematic mutation set, slight to moderate growth inhibition relative to wt PMID:38419072
- MSY1: null, systematic mutation set, slight to moderate growth inhibition relative to wt PMID:38419072
- GUP1: null, systematic mutation set, slight to moderate growth inhibition relative to wt PMID:38419072
- SNT1: null, systematic mutation set, slight to moderate growth inhibition relative to wt PMID:38419072
- VAM7: null, systematic mutation set, slight to moderate growth inhibition relative to wt PMID:38419072
- RPS0B: null, systematic mutation set, slight to moderate growth inhibition relative to wt PMID:38419072
- UMP1 (Ump1p): null, systematic mutation set, slight to moderate growth inhibition relative to wt PMID:38419072
- SPT4: null, systematic mutation set, no growth observed relative to wt PMID:38419072
- TRK1 (Trk1p): null, systematic mutation set, slight to moderate growth inhibition relative to wt PMID:38419072
- PEP3: null, systematic mutation set, no growth observed relative to wt PMID:38419072
- HMO1: null, systematic mutation set, slight to moderate growth inhibition relative to wt PMID:38419072
- PPE1: null, systematic mutation set, slight to moderate growth inhibition relative to wt PMID:38419072
- VPS74: null, systematic mutation set, slight to moderate growth inhibition relative to wt PMID:38419072
- ATP15: null, systematic mutation set, slight to moderate growth inhibition relative to wt PMID:38419072
- YGR064W: null, systematic mutation set, slight to moderate growth inhibition relative to wt PMID:38419072
- REG1: null, systematic mutation set, slight to moderate growth inhibition relative to wt PMID:38419072
- CTR9: null, systematic mutation set, no growth observed relative to wt PMID:38419072
- STP1: null, systematic mutation set, slight to moderate growth inhibition relative to wt PMID:38419072
- OPI7: null, systematic mutation set, slight to moderate growth inhibition relative to wt PMID:38419072
- DID4: null, systematic mutation set, slight to moderate growth inhibition relative to wt PMID:38419072
- ARO7: null, systematic mutation set, no growth observed relative to wt PMID:38419072
- SNF2: null, systematic mutation set, slight to moderate growth inhibition relative to wt PMID:38419072
- ASC1: null, systematic mutation set, slight to moderate growth inhibition relative to wt PMID:38419072
- STP22: null, systematic mutation set, slight to moderate growth inhibition relative to wt PMID:38419072
- MET7: null, systematic mutation set, slight to moderate growth inhibition relative to wt PMID:38419072
- GET3 (guanine nucleotide exchange factor GET3): null, systematic mutation set, slight to moderate growth inhibition relative to wt PMID:38419072
- SNT309: null, systematic mutation set, no growth observed relative to wt PMID:38419072
- ARF1: null, systematic mutation set, slight to moderate growth inhibition relative to wt PMID:38419072
- SNF7: null, systematic mutation set, slight to moderate growth inhibition relative to wt PMID:38419072
- SLM3: null, systematic mutation set, slight to moderate growth inhibition relative to wt PMID:38419072
- SPT20: null, systematic mutation set, no growth observed relative to wt PMID:38419072
- COQ1: null, systematic mutation set, slight to moderate growth inhibition relative to wt PMID:38419072
- TIF3: null, systematic mutation set, slight to moderate growth inhibition relative to wt PMID:38419072
- MRPL8: null, systematic mutation set, slight to moderate growth inhibition relative to wt PMID:38419072
- MHR1 (mitochondrial 54S ribosomal protein mL67 MHR1): null, systematic mutation set, slight to moderate growth inhibition relative to wt PMID:38419072
- RTC3: null, systematic mutation set, slight to moderate growth inhibition relative to wt PMID:38419072
- VPH1: null, systematic mutation set, slight to moderate growth inhibition relative to wt PMID:38419072
- ARC1: null, systematic mutation set, slight to moderate growth inhibition relative to wt PMID:38419072
- SNF6: null, systematic mutation set, slight to moderate growth inhibition relative to wt PMID:38419072
- SIN4: null, systematic mutation set, no growth observed relative to wt PMID:38419072
- SYO1: null, systematic mutation set, slight to moderate growth inhibition relative to wt PMID:38419072
- TDH1 (glyceraldehyde-3-phosphate dehydrogenase (phosphorylating) TDH1): null, systematic mutation set, slight to moderate growth inhibition relative to wt PMID:38419072
- RRG7: null, systematic mutation set, slight to moderate growth inhibition relative to wt PMID:38419072
- PET8: null, systematic mutation set, slight to moderate growth inhibition relative to wt PMID:38419072
- YGR228W: null, systematic mutation set, slight to moderate growth inhibition relative to wt PMID:38419072
- CTK2: null, systematic mutation set, no growth observed relative to wt PMID:38419072
- YPT6: null, systematic mutation set, slight to moderate growth inhibition relative to wt PMID:38419072
- DST1: null, systematic mutation set, slight to moderate growth inhibition relative to wt PMID:38419072
- RSM7: null, systematic mutation set, slight to moderate growth inhibition relative to wt PMID:38419072
- TOP1: null, systematic mutation set, slight to moderate growth inhibition relative to wt PMID:38419072
- NMD2: null, systematic mutation set, slight to moderate growth inhibition relative to wt PMID:38419072
- AGE1: null, systematic mutation set, slight to moderate growth inhibition relative to wt PMID:38419072
- SOM1: null, systematic mutation set, slight to moderate growth inhibition relative to wt PMID:38419072
- COQ4 (ubiquinone biosynthesis protein COQ4): null, systematic mutation set, slight to moderate growth inhibition relative to wt PMID:38419072
- EST1: null, systematic mutation set, slight to moderate growth inhibition relative to wt PMID:38419072
- RPL35A (60S ribosomal protein uL29 RPL35A): null, systematic mutation set, slight to moderate growth inhibition relative to wt PMID:38419072
- VMA5: null, systematic mutation set, slight to moderate growth inhibition relative to wt PMID:38419072
- BRO1: null, systematic mutation set, slight to moderate growth inhibition relative to wt PMID:38419072
- PRM6: null, systematic mutation set, slight to moderate growth inhibition relative to wt PMID:38419072
- YPL205C: null, systematic mutation set, slight to moderate growth inhibition relative to wt PMID:38419072
- CBF1: null, systematic mutation set, slight to moderate growth inhibition relative to wt PMID:38419072
- DBP7: null, systematic mutation set, no growth observed relative to wt PMID:38419072
- MRPL33: null, systematic mutation set, slight to moderate growth inhibition relative to wt PMID:38419072
- VPS21: null, systematic mutation set, slight to moderate growth inhibition relative to wt PMID:38419072
- VAM10: null, systematic mutation set, slight to moderate growth inhibition relative to wt PMID:38419072
- VMA3: null, systematic mutation set, slight to moderate growth inhibition relative to wt PMID:38419072
- ETR1: null, systematic mutation set, slight to moderate growth inhibition relative to wt PMID:38419072
- YHR175W-A: null, systematic mutation set, slight to moderate growth inhibition relative to wt PMID:38419072
- YBL094C: null, systematic mutation set, slight to moderate growth inhibition relative to wt PMID:38419072
- BUD23: null, systematic mutation set, slight to moderate growth inhibition relative to wt PMID:38419072
- DOC1: null, systematic mutation set, slight to moderate growth inhibition relative to wt PMID:38419072
- RGP1: null, systematic mutation set, slight to moderate growth inhibition relative to wt PMID:38419072
- RDI1: null, systematic mutation set, slight to moderate growth inhibition relative to wt PMID:38419072
- TUP1: null, systematic mutation set, no growth observed relative to wt PMID:38419072
- YLL006W-A: null, systematic mutation set, slight to moderate growth inhibition relative to wt PMID:38419072
- YMR242W-A: null, systematic mutation set, slight to moderate growth inhibition relative to wt PMID:38419072
- HOF1: null, systematic mutation set, slight to moderate growth inhibition relative to wt PMID:38419072
- MRPL36: null, systematic mutation set, slight to moderate growth inhibition relative to wt PMID:38419072
- YEL045C: null, systematic mutation set, slight to moderate growth inhibition relative to wt PMID:38419072
- YCL007C: null, systematic mutation set, no growth observed relative to wt PMID:38419072
- DAL81: null, systematic mutation set, slight to moderate growth inhibition relative to wt PMID:38419072
- YMR031W-A: null, systematic mutation set, slight to moderate growth inhibition relative to wt PMID:38419072
- AGP2: null, systematic mutation set, slight to moderate growth inhibition relative to wt PMID:38419072
- ERG24: null, systematic mutation set, slight to moderate growth inhibition relative to wt PMID:38419072
- CDC55: null, systematic mutation set, slight to moderate growth inhibition relative to wt PMID:38419072
- ATP25: null, systematic mutation set, slight to moderate growth inhibition relative to wt PMID:38419072
- COQ10: null, systematic mutation set, slight to moderate growth inhibition relative to wt PMID:38419072
- RNR1: null, systematic mutation set, slight to moderate growth inhibition relative to wt PMID:38419072
- YLR358C: null, systematic mutation set, slight to moderate growth inhibition relative to wt PMID:38419072
- RPL43A (60S ribosomal protein eL43 RPL43A): null, systematic mutation set, slight to moderate growth inhibition relative to wt PMID:38419072
- PEX12: null, systematic mutation set, slight to moderate growth inhibition relative to wt PMID:38419072
- ZUO1: null, systematic mutation set, slight to moderate growth inhibition relative to wt PMID:38419072

Phenotype: resistance to chemicals: decreased (butyric acid)
Parent terms: is a resistance to chemicals: decreased
